GO term: deoxycytidine catabolic process
Species: Xenopus tropicalis
Database: Gene Ontology annotations
Description: The chemical reactions and pathways resulting in the breakdown of deoxycytidine, 2-deoxyribosylcytosine, one of the four major nucleosides of DNA.
Identifier: GO:0006217
Synonyms: deoxycytidine breakdown; deoxycytidine catabolism; deoxycytidine degradation
Parent terms: is a deoxycytidine metabolic process; is a pyrimidine deoxyribonucleoside catabolic process
Aspect: biological process
Evidence codes: IBA biological aspect of ancestor

Genes annotated directly (1):
- cda (cytidine deaminase): involved in, IBA
